# pentose biosynthetic process

Organism: Bos taurus
Source: Gene Ontology annotations
Aspect: biological process
Evidence codes: IEA electronic annotation

The chemical reactions and pathways resulting in the formation of a pentose, any monosaccharide with a chain of five carbon atoms in the molecule.

Genes annotated directly (1):
- G6PD (glucose-6-phosphate dehydrogenase): involved in, IEA

Identifier: GO:0019322
Synonyms: pentose anabolism; pentose biosynthesis; pentose formation; pentose synthesis
Parent terms: is a pentose metabolic process; is a monosaccharide biosynthetic process
